Organism: Homo sapiens
Source: Harmonizome dataset ESCAPE Omics Signatures of Genes and Proteins for Stem Cells
Set type: PubMedID
Association: gene-PubMedID associations by PubMedID of publication reporting gene signature
Measurement: association by data aggregation

Positive association (397):
NMNAT2, RPP25, ORAI3, UTF1, HUS1, POLR3B, KEL, PGM2, ZNF296, PARP1, ZNF428, SFRP2, PCK2, SLC12A8, HDAC11, CCDC3, ULK1, RBP1, PFKP, KLK8, CHAC1, COXFA4L2, JAM2, POLE, MORC1,
NFU1, RNF138, PDK1, NHERF1, EPHX1, MAST3, DVL2, LCK, TMC6, NAA38, TRIM13, A2M, ETAA1, MID1IP1, C9orf152, UBXN11, VEGFC, FGF4, STMN1, GCAT, PSPH, IFI30, GNPNAT1, BCAT1, RYR3,
PDZD4, DPYS, ARHGAP45, MYCN, LSM14B, ETV4, MOV10, OTX2, NRM, CCND1, ILDR1, KLF10, ACSL1, TCF15, DMTN, SPOUT1, IL17RD, BNC2, RNASEH2A, FAM241B, BLNK, MAPK4, CLMB, NHLRC1, KNDC1,
GNA14, LEF1, KHDRBS3, PECAM1, PRDM5, ADGRE5, PFKL, ABTB1, ACTR3B, RCOR2, PIM3, NPHS1, SEMA4A, TYRO3, CYP11A1, CYP2S1, SRSF7, KCNK5, MYO1F, PLA2G12A, KLF2, PTPN6, COX6B2, ENOX1, HEXB,
SLC7A3, MSANTD3, APLP1, FBXO5, CPT1A, DPPA4, PRSS36, SEMA5B, POLI, SOCS2, GLS2, FBXO31, CALML4, UBE2T, GTSF1, ESRRB, COQ8A, TLE5, VAX2, RMND5B, HELB, NIPSNAP1, SPP1, SOX2, SUGP2,
CENPW, ACOT1, UPP1, SLC2A3, SOX21, MESP2, SLC17A9, MCM3AP, NOS3, ETV5, ESYT1, GFOD1, NDRG2, ALDH2, MRPL47, TRIM2, FGF17, SIGIRR, SLC2A8, TRIM63, ZNF740, SPRY2, NOTCH4, EGR1, IFITM1,
LY6G6D, ADM2, PIPOX, EEFSEC, NTN1, CNPY1, PRPS2, DPPA3, PTRH1, ARRB2, NOXRED1, MMS19, TGM3, DALRD3, HSD17B14, PRELID2, ANO9, ACSS1, SYCE2, PRORP, EPHB3, TM4SF5, NOTUM, FBLIM1, FGF19,
NEFH, SMS, LAPTM4B, CRTAC1, RAB33A, RASGRP2, ARMCX2, PSAT1, N4BP3, ACY1, PATL2, IGSF21, SLC27A2, MICAL1, PLCG1, MAP6, NR0B1, SAP30, DAPP1, RUVBL1, B4GALNT4, C21orf91, WDR5, ZBTB8A, LRRC34,
TNK1, CCDC61, PSMA8, DCTPP1, SOD2, ANKRD10, RPS6KA2, NAA30, PCYT1B, FBXO15, GSTA4, DNAJC6, WASF1, ZSWIM1, HOOK2, AURKC, KDM3A, PRUNE2, THY1, ESRP1, GPAA1, URB1, CFAP20, RAD51C, PLA2G1B,
HPCA, RPAP1, MCF2, LIPH, LTBP4, STOML1, LAMA1, COBL, ALDH18A1, IFT80, EEF1E1, MYL7, PRPS1, TUBB3, ST8SIA1, TCEA3, GLDC, SYCE3, NUP133, IMPA2, BTBD2, SPINK1, SOX15, DHODH, SMARCD3,
DMAC2, NDUFAF6, HK2, PTCH2, NUDT19, SLC29A1, SF3B2, AIRE, SNHG12, ESPL1, RARA, ARRDC4, ANP32A, SBK1, APOE, HPDL, MCAM, ZSWIM4, AKR1B1, KCNH2, LDB1, E2F8, SNORD22, TAF1D, ACAP1,
TCL1A, MANBA, PAX6, BNIP3, FRS3, STMN2, RETSAT, PIF1, GTF2A1L, GAS5, PORCN, SMTNL2, MFNG, PPM1J, KLC3, NCAPD2, SPRY4, GPC3, FEZ1, HMCES, RPL3, NR5A2, LY6G6E, CHN1, FBXO2,
FZD10, C16orf54, INHBB, CSAD, MRI1, GMPR, CRABP1, GBX2, SLC47A1, GLI2, TFAP4, EPHX2, MDC1, CACYBP, KLF4, POLR3GL, MSC, ARMCX1, MUTYH, SLC16A3, PHC1, ZNF653, ALDOC, PGK1, TRH,
PECR, RHEBL1, TBC1D10C, CEP55, EPDR1, PPP1CB, ACP6, IFITM2, SEPTIN1, FZD5, GTSF1L, ITPKA, DMRT1, ACTN3, TGIF1, ENOPH1, ZFP42, USP28, PLAAT3, DDC, HIBADH, EVC, TVP23B, MCF2L, TDH,
RDM1, NME7, OOEP, MATCAP1, DHTKD1, APOBEC3B, CRMP1, KANK3, TRIML1, TNFSF13, SAPCD2, CLCN6, KIT, DTX1, KBTBD11, ABTB3, CTBP2, XRCC5, ASNS, SNHG8, ZIC3, MKRN1, ARRDC2, LAP3, QDPR,
PCOLCE2, PYCR1, ADAP1, TSPAN7, LDHB, MIIP, NOCT, TUBA4A, SH3GL2, MYBL2, SNHG6, STAG3, PGA5, TDRD12, TST, SPTBN4, CALCA, SHMT1, CBLN1, HSF2BP, LRP2BP, EPHA4

Negative association (565):
AAK1, ABHD2, ABHD5, ACADVL, ACBD3, ACTA1, ACTC1, ACTN2, ADAM10, ADGRF5, ADGRL2, ADRA2B, AGGF1, AHNAK, AK3, AKAP9, AKT1, AMFR, AMOTL2, ANKRD1, ANXA1, ANXA2, ANXA3, ANXA4, ANXA5,
AP1S2, APOBEC2, APP, ARHGAP21, ARHGAP29, ARHGAP5, ARHGAP8, ARHGDIB, ARHGEF16, ARHGEF17, ARHGEF5, ARID3A, ARPC2, ARPC5, ARSI, ASCL2, ASL, ATE1, ATF3, ATP11A, AXL, B2M, B3GNT5, BAIAP2L1, BASP1,
BBX, BCL11B, BCL2L11, BCOR, BGN, BICD2, BMI1, BMP1, BMPR1A, BMPR2, BPNT2, BTBD7, BTG2, C8orf58, CA3, CACNB3, CALD1, CALM3, CAMK1, CAMK2A, CAMSAP2, CAND2, CAPG, CAPN1, CAPN2,
CARD10, CASD1, CAVIN1, CBX4, CBX5, CCDC80, CCM2, CCN1, CCN2, CD151, CD164, CDA, CDC42EP1, CDC42EP5, CDC50A, CDH5, CDKN1A, CDKN1C, CDKN2A, CDKN2B, CEBPB, CEBPD, CERS2, CFL2, CHST1,
CHST11, CHST5, CITED1, CITED2, CITED4, CLDN4, CLDN6, CLDN7, CLDND1, CLIC1, CLIC4, CLN6, CLU, CNN1, CNN2, COG7, COL13A1, COL1A1, COL1A2, COL4A1, COL4A2, COL5A1, COL5A2, COMMD3, CPD,
CPE, CPEB4, CREB3, CRLF2, CSDE1, CSF1, CSF2RA, CSNK1G1, CSRP1, CTSB, CTSC, CTSL, CUL7, CYBA, CYP7B1, DAB2, DAG1, DAP, DDX3X, DDX4, DENND2B, DENND5A, DHRS3, DKK1, DLX3,
DMKN, DNAJB2, DPYSL2, DSG2, DSP, DST, DUSP1, DUSP14, DUSP3, DUSP4, DUSP9, DYNLL2, DYNLT3, DYRK2, DYSF, DZIP1L, ECM1, EFHD2, EFNA5, EFNB1, EHD1, EHD2, EIF4G3, ELF3, ELMO3,
ELOA, ELOVL1, EMP2, ENO3, EPB41L1, EPC2, ERRFI1, ESX1, ETL4, ETS2, ETV3, EXOC3L4, F11R, FAM8A1, FAM90A1, FBXL12, FCGRT, FEM1B, FGFBP1, FGFR2, FHL2, FNDC3B, FOLR1, FOS, FOXO4,
FRMD4B, FST, FSTL1, FUT2BP, FYTTD1, FZD2, GADD45G, GAP43, GAS1, GAS2L1, GAS2L3, GATA2, GBP1, GBP2, GFPT1, GJA1, GJB2, GJB3, GJB5, GLIS2, GLRX, GNG10, GNG12, GNG13, GPC1,
GPC4, GPRC5C, GPX3, GSN, GSTM5, H1-2, HBEGF, HCFC1R1, HELZ, HIC2, HIPK3, HMGN3, HMOX1, HOXA1, HPN, HSPA1B, HSPB2, ID2, ID3, IFT43, IGF2-AS, IGFBP3, IGFBP4, IGFBP6, ILK,
INO80D, INPP5A, IQGAP1, IQSEC1, IRAK3, IRF2BP2, IRX3, ITGA3, ITGA6, ITGAV, ITGB5, ITM2A, ITM2C, JPH2, JUN, KALRN, KCTD10, KCTD15, KCTD9, KHDC3L, KLF7, KLHL13, KMT2C, KMT5A, KPNA4,
KREMEN1, LACTB, LAMC1, LARP4, LCP1, LDLRAP1, LETMD1, LGALS1, LGALS7, LGALS9, LGALSL, LGMN, LHFPL6, LIF, LIMD1, LLGL2, LMNA, LONRF3, LPAR1, LPGAT1, LPL, LPP, LRP10, LRP2, LRRFIP1,
LSR, LTB, LTBR, LXN, LYN, LZIC, MAN2A1, MB21D2, MBNL3, MBP, MDFI, MDM2, MEG8, METRNL, METTL26, MEX3B, MFN2, MGAT4B, MGLL, MIB1, MICALL1, MICU1, MICU2, MMD, MMP14,
MMP9, MORC4, MPC2, MPZL1, MRC2, MRPS6, MT4, MTA3, MTMR4, MTNR1B, MVP, MXRA8, MYC, MYH10, MYL4, MYL9, MYO1C, NAGLU, NBEAL1, NCKAP1, NCOA2, NNAT, NOL4L, NOTCH2, NPTN,
NQO1, NRIP1, NRK, NTS, NUAK1, NUDT18, OBSL1, ORMDL3, OSBPL9, PALLD, PARD6B, PARVA, PAWR, PBX1, PCGF5, PDGFA, PDGFC, PDGFRB, PDLIM2, PDLIM7, PEG10, PERP, PFN2, PHLDA1, PHLDA2,
PHLDB2, PIK3R3, PIP5K1A, PITX2, PKNOX2, PLAC1, PLAUR, PLEKHG2, PLET1, PLK2, PLS3, PMM2, PMP22, POFUT4, POU3F1, PPIG, PPP1R12A, PPP2R5E, PRAG1, PRAMEF12, PRICKLE1, PRKCZ, PRKD2, PRMT2IP, PRNP,
PROM1, PRRX2, PRSS8, PRTG, PSMB10, PSME2, PSTPIP1, PTGES, PTGS2, PTPN11, PTPN12, PTPN21, PURB, PXDC1, R3HCC1, RAB10, RAB33B, RAMP2, RAP1B, RAP2C, RAPGEF2, RASL11B, RBM4, RBMS1, RCOR1,
RDH10, REV3L, RFLNB, RHBDF1, RHOB, RHOC, RHOU, RIN3, RNF11, RNF128, ROCK1, RRAGD, RRAS2, RREB1, RTN4RL1, RYK, S100A11, S100A6, SBSN, SCT, SELENON, SELENOT, SEMA4C, SENP1, SEPTIN4,
SEPTIN8, SERPINB9, SERPINE1, SERPINE2, SERPINF1, SERPINH1, SERTAD4, SETD2, SETD7, SFMBT2, SGCE, SH3GLB1, SHB, SLC25A10, SLC25A20, SLC25A24, SLC35A3, SLC35B3, SLC38A4, SLC38A6, SLC40A1, SLC4A2, SLC5A5, SLMAP, SMCHD1,
SMPD1, SNX7, SNX9, SORBS1, SOX3, SOX4, SPARC, SPEG, SRI, SSBP3, SSH1, ST3GAL2, STEAP3, SUCO, SUOX, SUV39H1, TAB2, TAF7L, TAGLN, TAPBP, TAX1BP3, TCEAL9, TCF12, TCIM, TDRP,
TEAD3, TEAD4, TESK1, TFDP1, TGFBI, TGFBR2, TGM2, THBS1, TLN1, TMBIM1, TMCC1, TMCC3, TMED3, TMED4, TMED5, TMEM129, TMEM263, TMEM37, TMEM98, TNFRSF19, TNFRSF1A, TNNC1, TNNT1, TOB1, TOGARAM1,
TOP1, TOR1B, TPCN1, TPD52L1, TPM1, TPM2, TPM4, TRIM47, TRPV2, TUBB6, UBE2F, UBE2H, UBE2J1, UNC5B, USP2, USP34, VAMP8, VCL, VEZF1, VGLL3, VILL, VNN1, VSIR, WBP1L, WNT4,
WNT7B, WNT9A, WWTR1, XIAP, YY1, ZBTB10, ZDHHC9, ZFAND3, ZFP36, ZNF175, ZNF513, ZSWIM8, ZWINT, ZXDA, ZYX

Gene list: mRNA_SOX2_16767105
Study: PMID:16767105
